SLC30A7 (Homo sapiens): relations recorded in curated interaction databases

SLC30A7 interacts with ADGRE5 (BioGRID) [PMID 33961781]; ADORA2B (BioGRID) [PMID 33961781]; ATP2A1 (BioGRID) [PMID 34079125]; B3GAT1 (BioGRID) [PMID 34079125]; B3GAT3 (BioGRID) [PMID 33961781]; B3GNT3 (BioGRID) [PMID 26186194, 33961781]; CA9 (BioGRID) [PMID 28692057]; CCNF (BioGRID) [PMID 36114006]; CD27 (BioGRID) [PMID 33961781]; CD40 (IntAct/BioGRID) [PMID 17353931]; CFTR (IntAct) [PMID 26618866]; CHRNA1 (BioGRID) [PMID 33961781]; CHRNA9 (IntAct/BioGRID) [PMID 26186194, 28514442, 33961781]; CLEC2B (BioGRID) [PMID 33961781]; CLEC4E (BioGRID) [PMID 33961781]; CLPSL1 (BioGRID) [PMID 26186194]; CRELD1 (BioGRID) [PMID 33961781]; DHCR24 (BioGRID) [PMID 33961781]; DNAJC5 (BioGRID) [PMID 33961781]; DNAJC5B (BioGRID) [PMID 33961781]; EDNRA (BioGRID) [PMID 33961781]; EGLN3 (BioGRID) [PMID 26972000]; ELAVL1 (BioGRID) [PMID 19322201]; ESR1 (IntAct/BioGRID) [PMID 31527615]; ESR2 (BioGRID) [PMID 29509190].
SLC30A7 interacts with FFAR1 (BioGRID) [PMID 33961781]; FHIP2A (IntAct/BioGRID) [PMID 34882091]; GJD3 (BioGRID) [PMID 34079125]; GPR173 (BioGRID) [PMID 33961781]; GPR35 (BioGRID) [PMID 33961781]; GPR45 (BioGRID) [PMID 33961781]; HNF4A (BIND) [PMID 14988562]; HRAS (IntAct/BioGRID) [PMID 30194290]; KATNA1 (IntAct/BioGRID) [PMID 26496610]; KCNE3 (BioGRID) [PMID 33961781]; KLRD1 (BioGRID) [PMID 33961781]; KRAS (IntAct/BioGRID) [PMID 30194290]; LAMP2 (BioGRID) [PMID 34079125]; LAMP3 (BioGRID) [PMID 34079125]; LPAR1 (BioGRID) [PMID 26186194, 33961781]; LPAR2 (BioGRID) [PMID 33961781]; LRRK2 (IntAct) [PMID 31046837]; LYPD3 (BioGRID) [PMID 26186194, 33961781]; LYPD6 (BioGRID) [PMID 26186194]; MRPL1 (IntAct/BioGRID) [PMID 26496610]; NPC1 (BioGRID) [PMID 33144569]; NRAS (IntAct/BioGRID) [PMID 30194290]; NUP155 (BioGRID) [PMID 34079125]; OTULINL (BioGRID) [PMID 31056421]; P2RY12 (BioGRID) [PMID 26186194].
SLC30A7 interacts with P2RY2 (BioGRID) [PMID 33961781]; P2RY8 (BioGRID) [PMID 33961781]; PCDH10 (BioGRID) [PMID 33961781]; PDE3A (BioGRID) [PMID 33961781]; RAB7A (BioGRID) [PMID 34432599]; RIC3 (BioGRID) [PMID 26186194]; RNF4 (BioGRID) [PMID 29180619]; S1PR4 (BioGRID) [PMID 33961781]; SLC15A3 (IntAct/BioGRID) [PMID 30833792]; SLC34A2 (IntAct/BioGRID) [PMID 28514442, 33961781]; SPINT2 (BioGRID) [PMID 26186194, 33961781]; SPPL2B (BioGRID) [PMID 33961781]; SPRING1 (IntAct/BioGRID) [PMID 28514442, 33961781]; ST3GAL1 (IntAct/BioGRID) [PMID 28514442, 33961781]; TCTN3 (IntAct/BioGRID) [PMID 26638075]; TGOLN2 (BioGRID) [PMID 35696571]; TMEM106B (BioGRID) [PMID 33545068]; TMEM63A (BioGRID) [PMID 33961781]; TSPAN15 (BioGRID) [PMID 33961781]; TSPAN8 (BioGRID) [PMID 33961781]; UNC93B1 (IntAct/BioGRID) [PMID 30833792]; UST (BioGRID) [PMID 33961781]; VIPR1 (BioGRID) [PMID 33961781]; VIPR2 (BioGRID) [PMID 33961781]; WBP1 (IntAct/BioGRID) [PMID 26186194, 28514442].
SLC30A7 interacts with WNT5A (BioGRID) [PMID 33961781]; YIPF5 (BioGRID) [PMID 35271311]; ZRANB1 (BioGRID) [PMID 33853758].